Set: abnormal embryonic hematopoiesis
Species: Mus musculus (genes given as human orthologs)
Database: Harmonizome dataset MPO Gene-Phenotype Associations
Description: anomaly in the development of primarily large, nucleated erythroblasts as well as some megakaryocytes and primitive macrophages that circulate in the embryonic and extraembryonic tissues, and which occurs in blood islands in the yolk sac from E7-E11 in the mouse and through 10 weeks in humans (Mammalian Phenotype Ontology, MP_0003396)
Link: http://www.informatics.jax.org/searches/Phat.cgi?id=MP:0003396
Set type: phenotype
Association: gene-phenotype associations from phenotyping studies of knockout mice
Measurement: association by various assays depending on phenotype

Genes (57):
MYB, MED24, TFRC, GFI1B, FEN1, JAK2, HUS1, RUNX1, RAPGEF2, CASP8, GATA1, BRD1, F3, ERG, TGFBR2, CBFB, ARID3A, CDX4, NPM1, KLF6, FLT1, FOSL1, ADAR, MYC, TGFB1,
ZFP36L1, ITGA2B, RCOR1, PDGFRB, ZFAT, SOX17, UBC, SMAD5, ENG, PLCG1, NCOA6, LMO2, TAL1, LDB1, ETV2, SOCS3, CDX1, LFNG, RPL38, POFUT2, ALAS2, ZFP36L2, KLF1, ZFPM1, EPOR,
ELP1, GATA2, EBP, TSC2, BIRC6, TMOD1, NKX2-5
